# NONHSAG021923

Organism: Homo sapiens
Source: miEAA, NPInter mature

microRNAs (8):
- hsa-miR-103a-2-5p
- hsa-miR-424-5p
- hsa-miR-7-2-3p
- hsa-miR-15b-5p
- hsa-miR-16-1-3p
- hsa-miR-503-3p
- hsa-miR-195-3p
- hsa-miR-497-3p
